# SULT1A3

Organism: Homo sapiens
Source: miEAA, miRTarBase mature

microRNAs (1):
- hsa-miR-18a-3p
